Transcription factor: ZNF776 (zinc finger protein 776)
Species: Homo sapiens
Database: ChEA3 tissue library, cervix
Content: genes co-expressed with the factor in samples of this tissue

Co-expressed genes (300):
ZNF304 ZNF597 RTCA ZNF530 ZNF614 APOLD1 SMAD4 ARL10 ASAH2B TIGD6 ZNF860 AC242988.1 ZNF586 AC109631.1 DHFR2 RP11-244E17.1 RP1-39G22.4 BAG5 RP11-792A8.3 ZNF394 ATP6V0E1P1 AC023347.2 TSPYL1 MTERF1 ZNF548
ZNF549 MRPL53P1 MTND5P28 RP11-98D18.7 ZBED8L MTND3P23 AC138744.2 JMJD6 RP11-71H17.1 CHRNG AC073063.10 AP000662.9 LLPH RP11-779O18.2 RP11-22C8.1 MYL6BP1 LEAP2 THRSP RP1-128O3.5 PABPC1P1 MOCS3 MTND4P26 USP38 TMOD4 FTLP8
AC012314.19 H4C7 PARP8 FAM180B LL0XNC01-138C3.2 COX6CP1 MRPS10P1 GARIN4 LARP1P1 PURB ZNF134 GNB3 MLLT11 MTRNR2L1 TUBB1 RP13-488H8.1 GOLGA1 RP11-478H13.4 RPL31P47 SEBOX RP13-122B23.9 RP11-745A24.1 RP11-430L17.1 RP1-190J20.2 CDKL3
ALOX12 RP1-138A5.2 ICE2P1 CH17-38B12.4 RP11-835E18.4 DNM1P38 EXOC8 MTND1P9 TRPM3 RPL7AP65 H2BC16P NUP210L RP11-295P9.2 RP11-677M14.6 RP11-466G12.3 AC011380.8 FAM181B TTLL9 RP11-548K12.1 ZMYND19P1 AL365181.1 RP11-29H23.7 RP3-419C19.2 ZNF281 H4C15
ARRDC3 ZNF571 DOC2GP RP3-522J7.5 HELQ SLC39A2 SDE2 ZKSCAN5 PHLDA1 CSTF2T BEST4 CIMAP1A CTC-370J7.1 RP11-203M5.6 PRPF38A AC008746.5 CTD-2010I16.1 AC073072.1 CTC-571O20.1 CBLL1 RP11-1109M24.12 ANKRD53 CYCSP52 ZNF717 FSHR
PHACTR2 ASTL TAF7 PKDREJ AC018867.1 WDR38 BTBD18 RP11-5P18.1 ZNF805 UBE2FP3 HIGD1AP13 RAB41 KCNJ18 RP11-548K12.4 CTD-2522B17.8 UTP3 RWDD1 CAND2 KIAA1143 IFNA20P AC010522.1 RP11-789L4.1 MIX23P3 CTD-2301A4.1 RPL29P14
AC019206.1 ZNF649 CATSPERH ELOCP28 TTC21A LIN54 METTL23 RBM8A SPTA1 RP11-744K17.8 RPL23AP30 RNF4 MCMDC2 ELAC1 ZNF426 PAQR8 RP11-200A13.3 RP11-697E2.6 STK16 SMIM10L1 RPL7P19 ZNF230 PNRC2 ZNF221 RP11-474L11.5
TIMM10B ZNF563 CTC-308K20.4 ETFRF1 LIN7C DCAF10 HMGB3P22 RP11-1017G21.3 PTGR3 ZUP1 CFHR3 DQX1 H1-12P MEX3C C2orf69 GLB1L NIFKP9 KLHL27 ZKSCAN8P1 DYNLT2 AGGF1P8 RP11-200A13.1 PTGDR2 GRPEL2 SLA2
C1orf105 NUCLEOLINP1 CYTH1 RPS15AP11 HBS1L CRIPTOP2 USP16 COA5 TSNAX CTD-2528L19.4 PIBF1 RP11-863K10.4 SPRTN FOXL1 VEZF1 KLHL9 XXBAC-B476C20.11 RP11-479I16.2 AC004980.10 RP11-109N23.5 DDAH1 NFKBIE EXTL2 DPRXP1 RO60
PIGZ TOMM5 HAUS3 SOCS6 NKAPD1 ANKRD31 RPS26P43 ETFDH MIER1 TMEM95 ZNF416 MTRNR2L12 RPL21P121 ASAH2 RPL23AP66 NENFP1 MEMO1P4 RPL31P60 CYCSP2 UBLCP1 KLF9 MIP ZNF197 ZNF24 DYNAP
UFM1 CENPBD1P RP11-201O14.2 DUSP18 RP11-757C15.4 TM2D2 TMPOP2 UBE2D3 SYS1 SLC2A3P4 AC008759.1 HMGXB4 MRPL44 RP11-299J3.6 ZNF79 RP5-1047A19.6 NDUFB1P1 ZNF669 OTOR HNRNPA1P49 MMAA NECAP2 ST7L SLC30A9 SHLD3
EIF1AD EVI5 C1orf52 TMEM69 AC013470.8 HEMGN MOB4 QRSL1 TSPYL4 DPP8 DIS3 CRIPTOP7 KYNUP2 ATG12 RP11-422P24.9 ZBTB6 ZBED11 RP11-779O18.4 LHFPL5 RP11-260A9.1 ZNF91 RP11-333E13.2 ZNF624 ABCA17P EXOSC3
